Term: gastroesophageal reflux disease
Species: Homo sapiens
Database: DISEASES (Jensen lab), experiments channel; confidence from 1 to 5
Description: Retrograde flow of gastric juice (GASTRIC ACID) and/or duodenal contents (BILE ACIDS; PANCREATIC JUICE) into the distal ESOPHAGUS, commonly due to incompetence of the LOWER ESOPHAGEAL SPHINCTER.
Identifier: DOID:8534
Synonyms: acid reflux; Esophageal Reflux; gastresophageal reflux; Gastric Acid Reflux; Gastric Acid Reflux Disease; Gastro Esophageal Reflux
Parent terms: is a dyskinesia of esophagus

Genes annotated directly: confidence 1, TIGA (109):
ABHD5, ADARB1, ADGRA1, ADGRG6, ANO10, APOB, AREL1, ATXN2, BTN2A2, BTN3A2, C11orf42, CA10, CAMKV, CAVIN3, CCKBR, CDK2, CNGA4, COMP, CRLF1, CRTC1, DCC, DGKA, DLST, DPYD, ELFN1,
EPCIP, ERBB4, ETAA1, FARP1, FCF1, FHIP1B, FOXP1, FOXP2, GDF15, HAPLN1, HIVEP2, HLA-B, HLA-C, IKZF4, ILRUN, IP6K3, IQCN, ISYNA1, JUND, KLHL26, KNDC1, KXD1, LEMD2, LRRC25, LRRC32,
LSM4, MAML3, MLLT10, MLN, MMS22L, MON1A, MST1R, NEGR1, NKAPL, NRIP1, OR52B2, OR52W1, PACSIN1, PCDH9, PDE1C, PDE4B, PGBD1, PGPEP1, PMEL, PPP3CA, PRIMA1, PROX2, PRR16, PTPRO, PTPRT,
PYM1, RAB5B, RBM6, RERG, REX1BD, RPS26, RPS6KL1, SCOC, SDK1, SH2B3, SKIDA1, SLC6A15, SNRK, SORCS3, SPDEF, SSBP4, STK24, SUOX, TAFA5, TDRD15, TMEM59L, TRAIP, TSKU, UBA52, UNC79,
VCAN, YLPM1, ZKSCAN3, ZKSCAN4, ZSCAN12, ZSCAN23, ZSCAN26, ZSCAN31, ZSCAN9

Genes annotated directly: confidence 2, TIGA (14):
BTN3A1, GRM8, AFF3, MRM2, REV1, BTN2A1, KIAA1328, BANK1, CELF4, SLC39A8, BTN3A3, BTN1A1, MAD1L1, HMGN4
